t55-gastrocnemius_consensus
Rattus norvegicus (genes given as human orthologs), Harmonizome dataset MoTrPAC Rat Endurance Exercise Training

Set type: tissue sample
Association: gene-tissue sample association by differential expression of gene across tissue samples
Measurement: gene expression by RNA-seq

High expression (506):
AQP4 MAP1LC3A KCNC1 KHSRP HJV CCDC9B HSPA1L SEMA6C WNT16 NOCT KLF9 DGLUCY ITM2A SEL1L3 ATP1A2 CITED4 MAP7D2 KLHL21 ASB16 DUSP7 DUSP29 PHKB ADPRHL1 NDUFA6 MTUS1
ART5 FBN1 SLC25A30 CAMK2A LAMB3 LGI3 SC5D KCNQ5 TSC22D3 SLC43A2 FITM2 LNPK ACHE ART1 TEAD4 FUS PHLDA3 ABCB4 DGAT2 AMOTL1 PPFIA4 BPGM PRDX2 COX6B1 ATP5MC1
LDLR KLHL40 MB SMTNL2 UQCRQ COL6A1 ERFE SLC4A1 LDHA PRSS46P NPR3 HSPA8 TTC7A MET CKMT2 FLNC GHITM ZDHHC1 JPH2 BCKDK SH3GLB1 HHATL GPCPD1 SH3RF2 NR1I4
ALDH5A1 TPI1 BZW1 FOXO6 PALMD TUBB6 USP2 IGF2 ATP5MF RGS16 HSPB8 TRIM16 BCAT2 HSPB7 CTXN3 DUSP10 TIMP3 SYT3 GOT2 LIPG SERPINH1 KLHDC3 SLC26A10P SRPK3 CXCL12
COL15A1 HERC2 PTP4A3 ME3 GSTA1 APOBEC2 RAB7A SH2B2 ALDH6A1 NEURL1 TBC1D1 UGP2 SLC25A25 COL6A2 MEGF10 NDUFB4 CAB39 CRYM SMC4 NES ATF5 COL5A2 TBC1D4 CSRP3 TMEM109
FZD4 ST3GAL5 IQSEC2 VEGFA SERPINE1 G3BP2 CIB2 NID1 COX7B TRIM35 ANKRD23 PIK3CD ACADSB HSPB1 RAPGEF4 EDA2R ATF3 NUDT8 YPEL2 WIPF3 KANK1 HSPA5 ITGA4 CD93 DNAJB4
TRIB2 PER1 UBALD2 MRTFA GADD45A CYCS MLF1 GCOM1 SRC GPI SLC41A3 MLLT11 IL6R MAP7D1 SCARB2 SIK1 MLXIP PPARD MREG PIK3C2B TNFRSF21 RORA RETSAT KCNB1 ITGA7
SYMPK PGAP4 TRIM54 ACSF2 NDUFA12 ANKRD9 DECR1 GBE1 DDAH1 MGST3 TSPO CHD7 MCEE KLHL41 PARP3 HINT2 NCAM1 SALL2 UCKL1 GSTO1 MYL12A ULK2 NOS3 RD3L DDX39B
IFITM10 KSR1 DYRK1B HK2 CYB5R1 GOT1 UACA ATP1B3 GNAS HIVEP2 ACSL4 IP6K3 MOAP1 SLC25A33 ECH1 APOLD1 TCEAL9 ASB2 STAT5B REEP6 PKNOX1 JAM2 LTB POLQ STRBP
NDUFA3 GLUL TPM1 SLC9D1 MKNK2 COX7A1 EGR1 ESPL1 SRL PTPRN PHKG1 CHCHD3 ARHGEF37 PLAAT3 PADI2 CARD19 SLC25A28 PTPN1 NDUFB9 PODXL CLIP1 FBXO32 BARX2 ST3GAL2 SMARCD2
DHCR24 KLHL33 NAMPT TNNT2 BCAP31 SEMA4D LPAR6 CLK3 COL5A1 PPP1R27 SRSF4 TUBA4A ATP5IF1 SCUBE1 GPT2 BHLHE40 NREP DYSF PRKAB2 IGF2R COX8BP STIP1 NBL1 RESF1 TMOD1
MYPN BOLA3 TMEM132A MRPL42 CEP83 LRRN2 COXFA4L2 PDHX OSGIN1 RANGRF LTBP2 RND1 TOB1 COL7A1 LBX1 TMEM252 BHLHE41 NUPR1 APP NDUFS3 NDUFAF1 RARA DOT1L MEX3D KPNA4
TBC1D17 RRAD SLC43A1 MYLK2 GOLGA4 KCNN3 RERE ADRA1D SLC8A3 KIFC3 MROH1 PRRT4 EPAS1 AGFG2 PDLIM3 COL3A1 TMEM131 SH3BP5 NR5A1 ABRA FOXN3 VCL AGTPBP1 UQCRB NDUFB11
PDLIM7 GGA1 CCDC136 RHOBTB1 MYBBP1A VEGFB MYBPC1 COL2A1 GPD1L RNASEK EEF2K LRRC20 HCN4 CAPN2 CHRNB1 DUSP3 TECR ARRDC2 PLEKHB2 GPR88 MID1IP1 NEK7 UTS2R RNF103 FGF2
HSPA4L RTN4 ACTA1 RELT SLC12A2 MFAP5 GAS7 AIFM1 JUN ADHFE1 ABCB6 MEDAG PRKCA CEBPB LAPTM4A P2RY2 PAQR4 SPARC HIF3A RASD2 NHERF2 PRSS23 SRPRA PIN1 SIX1
SUMF2 IGDCC4 TMEM132B SOSTDC1 WNK2 MAT2A PIM3 PTGFRN CD63 SUN2 CRHR2 TRDN TUG1 TSPAN9 ADAM19 SLC38A3 RLIM CD55 MSRB1 SQSTM1 MMP15 KCNJ12 B4GALNT1 WWP1 TUBB4B
YPEL3 LRRC39 SYPL2 COQ9 MRPL57 PPP1R15A PCNX1 AMIGO1 CAVIN4 GPD1 COX4I1 PTPRB SLCO4A1 STAT5A NOP10 GDPD1 NRAP TMEM263 GAMT GALNT5 PFKFB3 PDE4D PACSIN3 PDGFA CPT2
TCEAL5 DAG1 NRIP1 CHORDC1 DDI2 LMAN2 HELZ2 SLC38A1 DENND6B DMD SYNGR1 MRPL38 SLC49A4 TSPAN13 GABARAP FGGY NAPA HABP4 PHYHD1 PCNT ABCC8 GSTM2 MIDN ADGRL1 TUT1
SAMM50 ZCCHC2 ANKH NOX1 MAP1A ATP1A1 RAB20 HNRNPA2B1 CDH5 TP63 TIAM2 MYF6 PLIN4 RAC1 PWWP2B EIF4EBP1 ODF1 P2RX6 FBXO6 SHD MYH8 ARRDC3 LMNA NDUFV1 TMEM127
FKBP9 MAP1LC3B NT5M JUND UBALD1 CEP85L MECR FLT1 KCNJ11 CSE1L RNF139 MAGT1 SFRP5 COQ3 HSDL2 RNF13 ATG7 CABCOCO1 SLC7A2 PRG4 JUP CCR7 SLC47A1 UBXN10 THY1
COX5A ADGRF5 KNOP1 ALDH1A2 PRODH MTFR1L
